Compound: N-(1-Benzyl-4-piperidyl)-N'-phenylurea
Species: Homo sapiens
Database: Probes & Drugs

Targets (4):
- DRD2 (dopamine receptor D2): cellular pActivity 7.07
- DRD3 (dopamine receptor D3): cellular pActivity 6.16
- DRD4 (dopamine receptor D4): cellular pActivity 6.41
- KMT2A (lysine methyltransferase 2A): biochemical pActivity 5.8
